Relations of Homo sapiens LNX1 in MSigDB transcription factor motif sets, through Pathway Commons

LNX1 has its expression controlled by JUN; MYOD1; REPIN1; TFAP4.